Disease: epidermolysis bullosa
Species: Rattus norvegicus
Database: Rat Genome Database disease ontology annotations
Description: A vesiculobullous skin disease that is characterized by formation of blisters with only minor skin trauma, which can cause widespread wounds, dehydration, electrolyte abnormalities, and severe infection, frequently develops_from mutations in connective tissue elements, including genes encoding keratin, collagen, and laminin.
Identifier: DOID:2730
Synonyms: acantholysis bullosa
Parent terms: is a vesiculobullous skin disease; is a Skin Abnormalities; is a Genetic Skin Diseases
Child terms with annotated genes: Kindler syndrome (1); junctional epidermolysis bullosa (11); epidermolysis bullosa simplex (17); epidermolysis bullosa dystrophica (8); Epidermolysis Bullosa, Lethal Acantholytic (1)
Evidence codes: ISO sequence orthology

Genes annotated directly (6):
- Itga6 (integrin subunit alpha 6): ISO from ClinVar PMID:25741868
- Exph5 (exophilin 5): ISO from CTD
- Krt14 (keratin 14): ISO from ClinVar PMID:25741868
- Lamb3 (laminin subunit beta 3): ISO from ClinVar PMID:25741868
- Col7a1 (collagen type VII alpha 1 chain): ISO from ClinVar PMID:25741868
- Itgb4 (integrin subunit beta 4): ISO from CTD PMID:18348258

Further genes annotated to more specific terms (27):
Parp10 Grip1 Myo6 Igfbp3 Mmp9 Gpr33-ps1 Lamc2 Col17a1 Dsp Dcun1d2 Bclaf1 Dst Krt5 Col7a1<em1Jtol> Plec Pkp1 Klhl24 Lama3 Slc2a1 Epn3 Itga3 Mmp1 Catsperq Rp1l1 Fermt1
Galk1 Cd151
